GO term: inositol-polyphosphate 5-phosphatase activity
Species: Danio rerio
Database: Gene Ontology annotations
Description: Catalysis of the reactions: D-myo-inositol 1,4,5-trisphosphate + H2O = myo-inositol 1,4-bisphosphate + phosphate, and 1D-myo-inositol 1,3,4,5-tetrakisphosphate + H2O = 1D-myo-inositol 1,3,4-trisphosphate + phosphate.
Identifier: GO:0004445
Parent terms: is a inositol trisphosphate phosphatase activity
Child terms with annotated genes: inositol-1,4,5-trisphosphate 5-phosphatase activity (2)
Aspect: molecular function
Evidence codes: IBA biological aspect of ancestor; IEA electronic annotation

Genes annotated directly (2):
- inppl1a (inositol polyphosphate phosphatase like 1a): enables, IBA
- inppl1b (inositol polyphosphate phosphatase-like 1b): enables, IBA

Genes annotated directly: enables, IEA (6):
- inpp5l (inositol polyphosphate-5-phosphatase L)
- ocrl (OCRL inositol polyphosphate-5-phosphatase)
- inpp5a (inositol polyphosphate-5-phosphatase A)
- inpp5ja (inositol polyphosphate-5-phosphatase Ja)
- inpp5e (inositol polyphosphate-5-phosphatase E)
- inpp5jb (inositol polyphosphate-5-phosphatase Jb)

Further genes annotated to more specific terms (2):
synj1, inpp5b
